Organism: Rattus norvegicus
Source: TransmiR v3, ChIP-seq

Level 1: binding at a predicted promoter (56):
rno-mir-212, rno-mir-9a-3, rno-mir-3575, rno-mir-300, rno-mir-3569, rno-mir-181c, rno-mir-200c, rno-mir-6215, rno-mir-340-1, rno-mir-421, rno-mir-141, rno-mir-7578, rno-mir-679, rno-mir-340-2, rno-mir-3574, rno-mir-3084a-4, rno-mir-3594, rno-let-7b, rno-mir-628, rno-mir-666, rno-mir-376b, rno-mir-3549, rno-mir-6317-1, rno-mir-24-2, rno-mir-495,
rno-mir-494, rno-mir-582, rno-mir-23a, rno-mir-378a, rno-mir-3562, rno-mir-299b, rno-mir-153, rno-mir-376a, rno-mir-107, rno-mir-6317-2, rno-mir-374, rno-mir-125b-2, rno-mir-3579, rno-let-7c-2, rno-mir-3541, rno-mir-132, rno-mir-6321, rno-mir-376c, rno-mir-425, rno-mir-1949, rno-mir-667, rno-mir-181d, rno-mir-92b, rno-mir-191a, rno-mir-543,
rno-mir-762, rno-mir-3084a-2, rno-mir-1193, rno-mir-1224, rno-mir-27a, rno-mir-1956

Level 2: binding at a promoter supported by high-throughput data (16):
- rno-let-7a-1
- rno-let-7d
- rno-let-7f-1
- rno-mir-210
- rno-mir-22
- rno-mir-2985
- rno-mir-30d
- rno-mir-326
- rno-mir-3542-2
- rno-mir-3558
- rno-mir-6326
- rno-mir-664-2
- rno-mir-678
- rno-mir-708
- rno-mir-874
- rno-mir-879

Transcription factor: Mlxipl (MLX interacting protein-like)
